# PD182941

Organism: Homo sapiens
Source: Probes & Drugs

Targets (15):
- TUBB1 (tubulin beta 1 class VI): biochemical pActivity 5.32
- TUBA3E (tubulin alpha 3e): biochemical pActivity 5.32
- TUBB4A (tubulin beta 4A class IVa): biochemical pActivity 5.32
- TUBB2A (tubulin beta 2A class IIa): biochemical pActivity 5.32
- TUBB8 (tubulin beta 8 class VIII): biochemical pActivity 5.32
- TUBB4B (tubulin beta 4B class IVb): biochemical pActivity 5.32
- TUBA4A (tubulin alpha 4a): biochemical pActivity 5.32
- TUBB6 (tubulin beta 6 class V): biochemical pActivity 5.32
- TUBA3C (tubulin alpha 3c): biochemical pActivity 5.32
- TUBB (tubulin beta class I): biochemical pActivity 5.32
- TUBA1B (tubulin alpha 1b): biochemical pActivity 5.32
- TUBA1A (tubulin alpha 1a): biochemical pActivity 5.32
- TUBB3 (tubulin beta 3 class III): biochemical pActivity 5.32
- TUBB2B (tubulin beta 2B class IIb): biochemical pActivity 5.32
- TUBA1C (tubulin alpha 1c): biochemical pActivity 5.32
